Organism: Xenopus laevis
Source: Gene Ontology annotations
Aspect: biological process
Evidence codes: IEA electronic annotation; IMP mutant phenotype; ISS sequence or structural similarity

Genes annotated directly (3):
- ptf1a.L (pancreas associated transcription factor 1a L homeolog): acts upstream of or within, ISS
- rara.S: acts upstream of or within, IMP PMID:9053313; IEA
- pdzk1ip1.S (pdzk1 interacting protein 1 S homeolog): acts upstream of or within, IMP PMID:19909807

Genes annotated directly: acts upstream of or within, IEA (5):
rarg.L rarg.S rarb.S rara.L rarb.L

GO term: retinoic acid receptor signaling pathway
A nuclear receptor-mediated signaling pathway initiated by a retinoic acid binding to an intracellular receptor of the nuclear receptor protein family, and ending with regulation of a downstream cellular process, e.g. transcription.
Identifier: GO:0048384
Synonyms: nuclear receptor-mediated retinoic acid signaling pathway; RAR signaling pathway; retinoic acid receptor signalling pathway
Parent terms: is a hormone-mediated signaling pathway; is a nuclear receptor-mediated signaling pathway
